glucocorticoid metabolic process
Homo sapiens, Harmonizome dataset GO Biological Process Annotations

The chemical reactions and pathways involving glucocorticoids, hormonal C21 corticosteroids synthesized from cholesterol. Glucocorticoids act primarily on carbohydrate and protein metabolism, and have anti-inflammatory effects. (Gene Ontology, GO_0008211)

Link: http://amigo.geneontology.org/amigo/term/GO:0008211
Set type: biological process
Association: gene-biological process associations from curated gene annotations
Measurement: association by literature curation

Genes (16):
- APOA1 (apolipoprotein A1)
- CACNA1H (calcium voltage-gated channel subunit alpha1 H)
- CRH (corticotropin releasing hormone)
- CYP11B1 (cytochrome P450 family 11 subfamily B member 1)
- CYP11B2 (cytochrome P450 family 11 subfamily B member 2)
- CYP17A1 (cytochrome P450 family 17 subfamily A member 1)
- CYP21A2 (cytochrome P450 family 21 subfamily A member 2)
- HSD11B1 (hydroxysteroid 11-beta dehydrogenase 1)
- HSD11B2 (hydroxysteroid 11-beta dehydrogenase 2)
- HSD3B1 (hydroxy-delta-5-steroid dehydrogenase, 3 beta- and steroid delta-isomerase 1)
- HSD3B2 (hydroxy-delta-5-steroid dehydrogenase, 3 beta- and steroid delta-isomerase 2)
- MECP2 (methyl-CpG binding protein 2)
- NR3C1 (nuclear receptor subfamily 3 group C member 1)
- SERPINA6 (serpin family A member 6)
- STAR (steroidogenic acute regulatory protein)
- YWHAH (tyrosine 3-monooxygenase/tryptophan 5-monooxygenase activation protein eta)
